LINC02641
Homo sapiens, Enrichr library lncHUB lncRNA Co-Expression

Set type: genes whose expression correlates most with the named gene across public RNA-seq samples
Resource: https://amp.pharm.mssm.edu/lnchub/

Genes (100):
- ADGRD2 (adhesion G protein-coupled receptor D2)
- ALKAL2 (ALK and LTK ligand 2)
- ANKDD1A (ankyrin repeat and death domain containing 1A)
- AP1M1 (adaptor related protein complex 1 subunit mu 1)
- APBB3 (amyloid beta precursor protein binding family B member 3)
- AS3MT (arsenite methyltransferase)
- ASB4 (ankyrin repeat and SOCS box containing 4)
- ATP2B3 (ATPase plasma membrane Ca2+ transporting 3)
- BEND5 (BEN domain containing 5)
- BORCS7-ASMT (BORCS7-ASMT readthrough (NMD candidate))
- C2CD2 (C2 calcium dependent domain containing 2)
- C4orf50 (chromosome 4 open reading frame 50)
- CBLN3 (cerebellin 3 precursor)
- CDK9 (cyclin dependent kinase 9)
- CDKN2D (cyclin dependent kinase inhibitor 2D)
- CETN3 (centrin 3)
- CHRFAM7A (CHRNA7 (exons 5-10) and FAM7A (exons A-E) fusion)
- CHRNA7 (cholinergic receptor nicotinic alpha 7 subunit)
- CIMIP2B (ciliary microtubule inner protein 2B)
- COX7A1 (cytochrome c oxidase subunit 7A1)
- CYP11A1 (cytochrome P450 family 11 subfamily A member 1)
- CYP17A1 (cytochrome P450 family 17 subfamily A member 1)
- CYP21A2 (cytochrome P450 family 21 subfamily A member 2)
- DBP (D-box binding PAR bZIP transcription factor)
- DLK1 (delta like non-canonical Notch ligand 1)
- DMAP1 (DNA methyltransferase 1 associated protein 1)
- EEF1A2 (eukaryotic translation elongation factor 1 alpha 2)
- EID2B (EP300 interacting inhibitor of differentiation 2B)
- EML6 (EMAP like 6)
- FAM156A (family with sequence similarity 156 member A)
- FAM156B (family with sequence similarity 156 member B)
- FAM163A (family with sequence similarity 163 member A)
- FAM240C (family with sequence similarity 240 member C)
- FDX1 (ferredoxin 1)
- FDXR (ferredoxin reductase)
- FLYWCH2 (FLYWCH family member 2)
- GSTA3 (glutathione S-transferase alpha 3)
- GUCY2F (guanylate cyclase 2F, retinal)
- HMX3 (H6 family homeobox 3)
- HTR1B (5-hydroxytryptamine receptor 1B)
- ING2 (inhibitor of growth family member 2)
- INHA (inhibin subunit alpha)
- JAZF1 (JAZF zinc finger 1)
- KCNA4 (potassium voltage-gated channel subfamily A member 4)
- KCNH2 (potassium voltage-gated channel subfamily H member 2)
- KCNK3 (potassium two pore domain channel subfamily K member 3)
- KLHDC8B (kelch domain containing 8B)
- KRT32 (keratin 32)
- LIN7B (lin-7 cell polarity scaffold B)
- LONP1 (lon peptidase 1, mitochondrial)
- LRTM2 (leucine rich repeat transmembrane protein 2)
- MAMSTR (MEF2 activating motif and SAP domain containing transcriptional regulator)
- MAP3K15 (mitogen-activated protein kinase kinase kinase 15)
- MCOLN1 (mucolipin TRP cation channel 1)
- MGARP (mitochondria localized glutamic acid rich protein)
- NAPA (NSF attachment protein alpha)
- NDN (necdin, MAGE family member)
- NDUFC1 (NADH:ubiquinone oxidoreductase subunit C1)
- NEURL2 (neuralized E3 ubiquitin protein ligase 2)
- NPIPA2 (nuclear pore complex interacting protein family member A2)
- NPIPA3 (nuclear pore complex interacting protein family member A3)
- NPIPA7 (nuclear pore complex interacting protein family member A7)
- NPIPA8 (nuclear pore complex interacting protein family member A8)
- NPIPA9 (nuclear pore complex interacting protein family member A9)
- NPTX2 (neuronal pentraxin 2)
- NR5A1 (nuclear receptor subfamily 5 group A member 1)
- PAIP2 (poly(A) binding protein interacting protein 2)
- PCBP3 (poly(rC) binding protein 3)
- PCYOX1L (prenylcysteine oxidase 1 like)
- PEG3 (paternally expressed 3)
- PELO (pelota mRNA surveillance and ribosome rescue factor)
- PLBD2 (phospholipase B domain containing 2)
- PNKP (polynucleotide kinase 3'-phosphatase)
- POC5 (POC5 centriolar protein)
- PRKACA (protein kinase cAMP-activated catalytic subunit alpha)
- PRR32 (proline rich 32)
- PTOV1 (PTOV1 extended AT-hook containing adaptor protein)
- QPCT (glutaminyl-peptide cyclotransferase)
- RANBP3 (RAN binding protein 3)
- REXO1 (RNA exonuclease 1 homolog)
- RHBDL1 (rhomboid like 1)
- RUFY4 (RUN and FYVE domain containing 4)
- SCARB1 (scavenger receptor class B member 1)
- SIGLEC11 (sialic acid binding Ig like lectin 11)
- SPMIP5 (sperm microtubule inner protein 5)
- SRRM3 (serine/arginine repetitive matrix 3)
- STAR (steroidogenic acute regulatory protein)
- SUGP1 (SURP and G-patch domain containing 1)
- TAFA4 (TAFA chemokine like family member 4)
- TLE5 (TLE family member 5, transcriptional modulator)
- TMEM259 (transmembrane protein 259)
- TSPYL2 (TSPY like 2)
- UBE2B (ubiquitin conjugating enzyme E2 B)
- VWA5B2 (von Willebrand factor A domain containing 5B2)
- WHRN (whirlin)
- ZDHHC19 (zDHHC palmitoyltransferase 19)
- ZFYVE27 (zinc finger FYVE-type containing 27)
- ZNF275 (zinc finger protein 275)
- ZNF547 (zinc finger protein 547)
- ZNF836 (zinc finger protein 836)
